microRNA set: interleukin-12 secretion
Species: Homo sapiens
Database: miEAA, miRPathDB GO Biological process mature

microRNAs (1):
hsa-miR-22-3p
